Disease: hereditary spastic paraplegia 72A
Species: Mus musculus
Database: Alliance of Genome Resources disease annotations
Description: A hereditary spastic paraplegia that has material basis in a heterozygous mutation in the REEP2 gene on chromosome 5q31.2.
Identifier: DOID:0110817
Synonyms: autosomal dominant spastic paraplegia type 72; hereditary spastic paraplegia 72; spastic paraplegia 72, autosomal dominant; SPG72
Parent terms: is a autosomal dominant disease; is a hereditary spastic paraplegia
Evidence codes: IEA electronic annotation

Associated genes (1):
- Reep2 (receptor accessory protein 2): implicated via orthology, IEA based on REEP2 (Hsa)
